# sox7

Organism: Homo sapiens
Source: Harmonizome dataset GeneRIF Biological Term Annotations
Set type: biological term
Association: gene-biological term associations from literature-supported statements describing functions of genes
Measurement: association by literature curation

SRY (sex determining region Y)-box 7. This gene encodes a member of the SOX (SRY-related HMG-box) family of transcription factors involved in the regulation of embryonic development and in the determination of the cell fate. The encoded protein may act as a transcriptional regulator after forming a protein complex with other proteins. The protein may play a role in tumorigenesis. A similar protein in mice is involved in the regulation of the wingless-type MMTV integration site family (Wnt) pathway. [provided by RefSeq, Jul 2008] (NCBI Entrez Gene Database, 83595)

Genes (3):
CTNNB1 MIR184 SOX7
